Organism: Mus musculus
Source: Alliance of Genome Resources curated wild-type expression (part 4 of 4)
Aspect: anatomical structure
Further genes annotated only to more specific terms: 2035

Genes expressed here, continued:
- Prmt2: (TS22, RNA in situ) PMID:12466854; (TS22, RNA in situ) PMID:14681479
- Prpf40a: (TS22, RNA in situ) PMID:14681479
- Prrx1: (TS27, RNA in situ) PMID:15618518
- Prune2: (TS22, RNA in situ) PMID:14681479
- Psap: (TS22, RNA in situ) PMID:14681479
- Psat1: (TS22, RNA in situ) PMID:14681479
- Psmc3: (TS22, RNA in situ) PMID:14681479
- Psmg1: (TS22, RNA in situ) PMID:12466854
- Ptbp2: (TS22, RNA in situ) PMID:14681479
- Ptdss1: (TS22, RNA in situ) PMID:14681479
- Ptges2: (TS22, RNA in situ) PMID:14681479
- Ptpra: (TS23, RNA in situ) PMID:8887319; (TS19, RNA in situ) PMID:8887319; 5 more
- Ptprd: (TS22, RNA in situ) PMID:14681479
- Ptprm: (TS22, RNA in situ) PMID:14681479
- Ptprt: (TS22, RNA in situ) PMID:14681479; (TS22, RNA in situ) PMID:17953485
- Ptpru: (TS22, RNA in situ) PMID:14681479
- Pts (6-pyruvoyl-tetrahydropterin synthase): (TS22, RNA in situ) PMID:14681479
- Pttg1ip: (TS22, RNA in situ) PMID:14681479; (TS22, RNA in situ) PMID:12466854
- Pura: (TS22, RNA in situ) PMID:14681479
- Pvalb: (TS22, RNA in situ) PMID:14681479
- Pwp2: (TS22, RNA in situ) PMID:12466854
- Pxdn: (TS17, RNA in situ) PMID:18848646
- Pygb: (TS22, RNA in situ) PMID:14681479
- Qdpr: (TS22, RNA in situ) PMID:14681479
- Qtrt1: (TS22, RNA in situ) PMID:14681479
- Rab11fip4: (TS24, RNA in situ) PMID:17089410
- Rara: (TS22, RNA in situ) PMID:14681479; (TS27, RNA in situ) PMID:15618518; 1 more
- Rars1: (TS22, RNA in situ) PMID:14681479
- Rasgrf1: (TS22, RNA in situ) PMID:14681479; (TS22, RNA in situ) PMID:17953485
- Rax: (TS27, RNA in situ) PMID:15618518
- Rbm11: (TS22, RNA in situ) PMID:12466854; (TS22, RNA in situ) PMID:14681479
- Rbm4 (RNA binding motif protein 4): (TS22, RNA in situ) PMID:14681479
- Rcan1 (regulator of calcineurin 1): (TS22, RNA in situ) PMID:14681479
- Rdh13: (TS22, RNA in situ) PMID:14681479
- Rdh5: (TS18, RNA in situ) PMID:9539749; (TS16, RNA in situ) PMID:9539749
- Rec8: (TS22, RNA in situ) PMID:14681479
- Reln: (TS22, RNA in situ) PMID:14681479
- Rere: (TS27, RNA in situ) PMID:15618518; (TS21, RNA in situ) PMID:15618518
- Rest: (TS21, RNA in situ) PMID:7697725
- Ret (ret proto-oncogene): (TS27, RNA in situ) PMID:15618518; (TS22, RNA in situ) PMID:11076752; 1 more
- Rfx1: (TS27, RNA in situ) PMID:15618518; (TS21, RNA in situ) PMID:15618518
- Rfx7: (TS22, RNA in situ) PMID:14681479
- Rian (RNA imprinted and accumulated in nucleus): (TS20, RNA in situ) PMID:19194500
- Ring1 (ring finger protein 1): (TS21, RNA in situ) PMID:15618518
- Ripply3: (TS22, RNA in situ) PMID:12466854
- Rnf11: (TS21, RNA in situ) PMID:15618518; (TS22, RNA in situ) PMID:14681479
- Rnf111: (TS21, RNA in situ) PMID:15618518
- Rnf113a1: (TS21, RNA in situ) PMID:15618518
- Rnf128: (TS22, RNA in situ) PMID:14681479
- Rnf14: (TS21, RNA in situ) PMID:15618518
- Rnf149: (TS22, RNA in situ) PMID:14681479
- Rnf187: (TS27, RNA in situ) PMID:15618518
- Rnf19a: (TS27, RNA in situ) PMID:15618518
- Rnf220: (TS27, RNA in situ) PMID:15618518
- Rnf34: (TS21, RNA in situ) PMID:15618518
- Rnf4: (TS27, RNA in situ) PMID:15618518
- Rnf41: (TS21, RNA in situ) PMID:15618518
- Rnf44: (TS21, RNA in situ) PMID:15618518
- Rorc (RAR-related orphan receptor gamma): (TS21, RNA in situ) PMID:15618518
- Rpe (ribulose-5-phosphate-3-epimerase): (TS22, RNA in situ) PMID:14681479
- Rpp14 (ribonuclease P 14 subunit): (TS22, RNA in situ) PMID:14681479
- Rpp25: (TS22, RNA in situ) PMID:14681479
- Rps6ka2: (TS22, RNA in situ) PMID:14681479
- Rps6ka3: (TS27, RNA in situ) PMID:12711546; (TS21, RNA in situ) PMID:12711546
- Rrm2b: (TS22, RNA in situ) PMID:14681479
- Rsf1: (TS21, RNA in situ) PMID:15618518; (TS27, RNA in situ) PMID:15618518
- Rsph1: (TS22, RNA in situ) PMID:14681479
- Rtn2: (TS22, RNA in situ) PMID:14681479; (TS27, RNA in situ) PMID:15618518
- Rtn3: (TS21, RNA in situ) PMID:15618518; (TS27, RNA in situ) PMID:15618518
- Rtn4: (TS27, RNA in situ) PMID:15618518
- Runx1: (TS27, RNA in situ) PMID:15618518; (TS21, RNA in situ) PMID:15618518; 2 more
- Runx1t1: (TS22, RNA in situ) PMID:14681479
- Runx3: (TS22, RNA in situ) PMID:14681479; (TS21, RNA in situ) PMID:15618518
- Rwdd2b: (TS22, RNA in situ) PMID:12466854
- Rxrg: (TS22, RNA in situ) PMID:14681479
- Rybp: (TS28, immunohistochemistry) PMID:16055728
- Ryk: (TS22, RNA in situ) PMID:14681479
- S100a10: (TS22, RNA in situ) PMID:14681479
- S100b: (TS22, RNA in situ) PMID:12466854; (TS22, RNA in situ) PMID:14681479
- S1pr5: (TS19, RNA in situ) PMID:18924241
- Sap18: (TS21, RNA in situ) PMID:15618518; (TS27, RNA in situ) PMID:15618518
- Sars1 (seryl-tRNA synthetase 1): (TS22, RNA in situ) PMID:14681479
- Sars2: (TS22, RNA in situ) PMID:14681479
- Sat1: (TS22, RNA in situ) PMID:14681479
- Satb1: (TS22, RNA in situ) PMID:14681479
- Sbk1: (TS22, RNA in situ) PMID:14681479
- Scaf4: (TS22, RNA in situ) PMID:12466854; (TS22, RNA in situ) PMID:14681479
- Scd2: (TS22, RNA in situ) PMID:14681479
- Scg2: (TS22, RNA in situ) PMID:14681479
- Scg3: (TS23, RNA in situ) PMID:21267068
- Scly: (TS22, RNA in situ) PMID:14681479
- Scube3: (TS17, RNA in situ) PMID:17258941
- Sdha: (TS22, RNA in situ) PMID:14681479; (TS22, RNA in situ) PMID:17626619
- Sdhb: (TS22, RNA in situ) PMID:17626619; (TS22, RNA in situ) PMID:14681479
- Sdhc: (TS22, RNA in situ) PMID:14681479; (TS22, RNA in situ) PMID:17626619
- Sdhd (succinate dehydrogenase complex, subunit D, integral membrane protein): (TS22, RNA in situ) PMID:14681479; (TS22, RNA in situ) PMID:17626619
- Sema3c: (TS22, RNA in situ) PMID:14681479
- Sema5a: (TS22, RNA in situ) PMID:14681479
- Sema7a (sema domain, immunoglobulin domain (Ig), and GPI membrane anchor, (semaphorin) 7A): (TS22, RNA in situ) PMID:14681479
- Septin5: (TS22, RNA in situ) PMID:14681479; (TS19, RNA in situ) PMID:10940632
- Septin7: (TS22, RNA in situ) PMID:14681479
- Serpinf1: (TS22, RNA in situ) PMID:14681479
- Sertad2: (TS21, RNA in situ) PMID:15618518
- Sertad4b: (TS22, RNA in situ) PMID:14681479
- Setd1a: (TS22, RNA in situ) PMID:14681479
- Setd4 (SET domain containing 4): (TS22, RNA in situ) PMID:12466854
- Setd5: (TS22, RNA in situ) PMID:14681479
- Setd7: (TS22, RNA in situ) PMID:14681479
- Setmar: (TS22, RNA in situ) PMID:14681479
- Sfn: (TS22, RNA in situ) PMID:14681479
- Sfrp1: (TS23, RNA in situ) PMID:9739103
- Sfrp5: (TS22, RNA in situ) PMID:14681479
- Sgk3 (serum/glucocorticoid regulated kinase 3): (TS22, RNA in situ) PMID:14681479
- Sh3bgr: (TS22, RNA in situ) PMID:14681479
- Sh3gl2: (TS22, RNA in situ) PMID:10816441
- Sh3gl3: (TS22, RNA in situ) PMID:10816441
- Shh: (TS22, RNA in situ) PMID:14681479
- Shox2 (SHOX homeobox 2): (TS17, RNA in situ) PMID:11520673; (TS21, RNA in situ) PMID:15618518; 2 more
- Siah1b: (TS22, RNA in situ) PMID:14681479
- Sik1: (TS22, RNA in situ) PMID:14681479
- Sin3b: (TS21, RNA in situ) PMID:15618518; (TS27, RNA in situ) PMID:15618518
- Six1: (TS20, knock-in reporter) PMID:12834866; (TS17, knock-in reporter) PMID:12834866
- Six2: (TS27, RNA in situ) PMID:15618518; (TS22, RNA in situ) PMID:14681479
- Six3: (TS27, RNA in situ) PMID:15618518; (TS21, RNA in situ) PMID:15618518
- Six4 (sine oculis-related homeobox 4): (TS21, RNA in situ) PMID:15618518
- Six6: (TS21, RNA in situ) PMID:15618518
- Skp1: (TS27, RNA in situ) PMID:15618518; (TS21, RNA in situ) PMID:15618518
- Slc12a9: (TS22, RNA in situ) PMID:14681479
- Slc13a1: (TS22, RNA in situ) PMID:14681479
- Slc13a2: (TS22, RNA in situ) PMID:14681479
- Slc15a2: (TS22, RNA in situ) PMID:14681479
- Slc16a7: (TS22, RNA in situ) PMID:14681479
- Slc19a1 (solute carrier family 19 (folate transporter), member 1): (TS22, RNA in situ) PMID:14681479; (TS22, RNA in situ) PMID:12466854
- Slc20a1: (TS22, RNA in situ) PMID:14681479
- Slc22a13: (TS22, RNA in situ) PMID:14681479
- Slc22a15 (solute carrier family 22 (organic anion/cation transporter), member 15): (TS22, RNA in situ) PMID:14681479
- Slc22a17: (TS22, RNA in situ) PMID:14681479
- Slc25a22: (TS22, RNA in situ) PMID:14681479
- Slc25a3: (TS22, RNA in situ) PMID:14681479
- Slc25a39: (TS23, RNA in situ) PMID:21267068
- Slc25a46: (TS22, RNA in situ) PMID:14681479
- Slc27a1: (TS22, RNA in situ) PMID:14681479
- Slc27a3: (TS22, RNA in situ) PMID:14681479
- Slc27a4: (TS22, RNA in situ) PMID:14681479
- Slc27a6: (TS22, RNA in situ) PMID:14681479
- Slc2a12: (TS22, RNA in situ) PMID:14681479
- Slc30a7: (TS21, RNA in situ) PMID:15618518; (TS27, RNA in situ) PMID:15618518
- Slc35e4: (TS22, RNA in situ) PMID:14681479
- Slc35f2: (TS22, RNA in situ) PMID:14681479
- Slc38a10: (TS22, RNA in situ) PMID:14681479
- Slc39a1: (TS22, RNA in situ) PMID:14681479
- Slc39a3 (solute carrier family 39 (zinc transporter), member 3): (TS22, RNA in situ) PMID:14681479
- Slc41a3: (TS22, RNA in situ) PMID:14681479
- Slc45a3: (TS22, RNA in situ) PMID:14681479
- Slc4a8 (solute carrier family 4 (anion exchanger), member 8): (TS22, RNA in situ) PMID:14681479
- Slc67a1 (solute carrier family 67 member 1): (TS22, RNA in situ) PMID:14681479
- Slc6a1: (TS22, RNA in situ) PMID:14681479; (TS22, RNA in situ) PMID:17953485
- Slc6a17: (TS22, RNA in situ) PMID:14681479
- Slc6a8: (TS22, RNA in situ) PMID:14681479
- Slc7a4: (TS22, RNA in situ) PMID:14681479
- Slc8a1: (TS22, RNA in situ) PMID:14681479
- Slc9a1: (TS22, RNA in situ) PMID:14681479
- Slc9a8: (TS22, RNA in situ) PMID:14681479
- Slc9a9: (TS22, RNA in situ) PMID:14681479
- Slco2a1: (TS22, RNA in situ) PMID:14681479
- Slit2: (TS22, RNA in situ) PMID:14681479
- Slx9: (TS22, RNA in situ) PMID:12466854
- Smad1: (TS21, RNA in situ) PMID:9566949; (TS22, RNA in situ) PMID:14681479
- Smad2 (SMAD family member 2): (TS17, immunohistochemistry) PMID:12799085; (TS21, RNA in situ) PMID:9566949; 3 more
- Smad4: (TS27, RNA in situ) PMID:15618518
- Smarca4: (TS22, RNA in situ) PMID:14681479; (TS21, RNA in situ) PMID:15618518
- Smarca5 (SNF2 related chromatin remodeling ATPase 5): (TS22, RNA in situ) PMID:14681479; (TS21, RNA in situ) PMID:15618518
- Smarcb1: (TS21, RNA in situ) PMID:15618518
- Smarcc1: (TS21, RNA in situ) PMID:15618518
- Smarcd1 (SWI/SNF related BAF chromatin remodeling complex subunit D1): (TS27, RNA in situ) PMID:15618518; (TS21, RNA in situ) PMID:15618518
- Smarce1: (TS27, RNA in situ) PMID:15618518; (TS21, RNA in situ) PMID:15618518
- Smc1a: (TS22, RNA in situ) PMID:14681479
- Smim11: (TS22, RNA in situ) PMID:12466854; (TS22, RNA in situ) PMID:14681479
- Smpd1: (TS22, RNA in situ) PMID:14681479
- Smpd3: (TS22, RNA in situ) PMID:14681479
- Smpd4: (TS22, RNA in situ) PMID:14681479
- Snai1: (TS27, RNA in situ) PMID:15618518
- Snai2: (TS27, RNA in situ) PMID:15618518
- Snca: (TS19, immunohistochemistry) PMID:19885730
- Sncg: (TS18, RNA in situ) PMID:9801372
- Snhg8: (TS22, RNA in situ) PMID:14681479
- Snw1: (TS22, RNA in situ) PMID:14681479
- Sod1: (TS22, RNA in situ) PMID:14681479; (TS22, RNA in situ) PMID:12466854
- Sod2: (TS22, RNA in situ) PMID:14681479
- Son: (TS22, RNA in situ) PMID:12466854; (TS22, RNA in situ) PMID:14681479
- Sox10 (SRY (sex determining region Y)-box 10): (TS19, RNA in situ) PMID:9425902; (TS19, RNA in situ) PMID:39555938; 15 more
- Sox11: (TS22, RNA in situ) PMID:14681479; (TS19, RNA in situ) PMID:9632656
- Sox2: (TS22, RNA in situ) PMID:14681479
- Sox21: (TS27, RNA in situ) PMID:15618518
- Sox4: (TS21, RNA in situ) PMID:15618518; (TS27, RNA in situ) PMID:15618518; 1 more
- Sox5: (TS22, RNA in situ) PMID:14681479
- Sox8: (TS19, knock-in reporter) PMID:11564878; (TS17, knock-in reporter) PMID:11564878; 1 more
- Sox9: (TS27, RNA in situ) PMID:15618518
- Sp3: (TS21, RNA in situ) PMID:15618518
- Sp7 (Sp7 transcription factor 7): (TS27, RNA in situ) PMID:15618518
- Spast: (TS22, RNA in situ) PMID:14681479
- Spatc1l: (TS22, RNA in situ) PMID:12466854
- Spcs1: (TS22, RNA in situ) PMID:14681479
- Spr: (TS22, RNA in situ) PMID:14681479
- Spred2: (TS21, knock-in reporter) PMID:20882678; (TS20, knock-in reporter) PMID:20882678; 1 more
- Sprr1a: (TS22, RNA in situ) PMID:14681479
- Spry1: (TS22, RNA in situ) PMID:11731251
- Spry2: (TS22, RNA in situ) PMID:11731251
- Sptlc2 (serine palmitoyltransferase, long chain base subunit 2): (TS22, RNA in situ) PMID:14681479
- Sqstm1: (TS21, RNA in situ) PMID:15618518
- Srebf1: (TS22, RNA in situ) PMID:14681479
- Srgap3: (TS22, RNA in situ) PMID:14681479
- Srpk1 (serine/arginine-rich protein specific kinase 1): (TS22, RNA in situ) PMID:14681479
- St18: (TS20, RNA in situ) PMID:24214099; (TS21, RNA in situ) PMID:24214099
- St6gal1: (TS22, RNA in situ) PMID:14681479
- St6galnac5 (ST6 (alpha-N-acetyl-neuraminyl-2,3-beta-galactosyl-1,3)-N-acetylgalactosaminide alpha-2,6-sialyltransferase 5): (TS22, RNA in situ) PMID:14681479
- St8sia1: (TS22, RNA in situ) PMID:14681479
- Stat1: (TS21, RNA in situ) PMID:15618518; (TS27, RNA in situ) PMID:15618518
- Stat3: (TS21, RNA in situ) PMID:15618518; (TS27, RNA in situ) PMID:15618518
- Stk25: (TS22, RNA in situ) PMID:14681479
- Stk38: (TS22, RNA in situ) PMID:14681479
- Stmn2: (TS17, RNA in situ) PMID:9539122
- Stmn3: (TS22, RNA in situ) PMID:14681479
- Stmn4: (TS22, RNA in situ) PMID:14681479
- Sucla2: (TS22, RNA in situ) PMID:14681479; (TS22, RNA in situ) PMID:17626619
- Suclg1: (TS22, RNA in situ) PMID:17626619; (TS22, RNA in situ) PMID:14681479
- Suclg2: (TS22, RNA in situ) PMID:17626619
- Sult2b1: (TS22, RNA in situ) PMID:14681479
- Suox: (TS22, RNA in situ) PMID:14681479
- Supt5: (TS27, RNA in situ) PMID:15618518
- Sv2a (synaptic vesicle glycoprotein 2a): (TS22, RNA in situ) PMID:14681479
- Sv2b: (TS22, RNA in situ) PMID:14681479
- Sv2c: (TS22, RNA in situ) PMID:14681479
- Svop: (TS22, RNA in situ) PMID:14681479
- Syncrip: (TS22, RNA in situ) PMID:14681479
- Syne1: (TS22, RNA in situ) PMID:14681479
- Synj1: (TS22, RNA in situ) PMID:12466854; (TS22, RNA in situ) PMID:14681479
- Synm: (TS21, immunohistochemistry) PMID:16817202; (TS25, immunohistochemistry) PMID:16817202; 2 more
- Syt1: (TS22, RNA in situ) PMID:14681479
- Syt11: (TS22, RNA in situ) PMID:14681479
- Syt13: (TS22, RNA in situ) PMID:14681479
- Syt2: (TS22, RNA in situ) PMID:14681479
- Syt3: (TS22, RNA in situ) PMID:14681479
- Syt4: (TS22, RNA in situ) PMID:14681479
- Syt5: (TS22, RNA in situ) PMID:14681479
- Syt6: (TS22, RNA in situ) PMID:14681479; (TS22, RNA in situ) PMID:17953485
- Syt7: (TS22, RNA in situ) PMID:14681479
- Tab2: (TS22, RNA in situ) PMID:14681479
- Tac1: (TS22, RNA in situ) PMID:14681479; (TS22, RNA in situ) PMID:17953485
- Tacc1: (TS22, immunohistochemistry) PMID:16496324
- Tacc2: (TS27, RNA in situ) PMID:15618518; (TS21, RNA in situ) PMID:15618518
- Tacr3: (TS22, RNA in situ) PMID:14681479
- Taf1: (TS27, RNA in situ) PMID:15618518; (TS21, RNA in situ) PMID:15618518
- Taf1d: (TS22, RNA in situ) PMID:14681479
- Taf3: (TS22, RNA in situ) PMID:14681479
- Taldo1 (transaldolase 1): (TS22, RNA in situ) PMID:14681479
- Tars1: (TS22, RNA in situ) PMID:14681479
- Tars3: (TS22, RNA in situ) PMID:14681479
- Tbk1 (TANK-binding kinase 1): (TS22, RNA in situ) PMID:14681479
- Tbx2: (TS16, RNA in situ) PMID:35320729; (TS21, RNA in situ) PMID:15618518
- Tbx21: (TS21, RNA in situ) PMID:15618518
- Tbx4: (TS21, RNA in situ) PMID:15618518; (TS27, RNA in situ) PMID:15618518
- Tbx5: (TS21, RNA in situ) PMID:15618518
- Tcea1: (TS27, RNA in situ) PMID:15618518
- Tcf20: (TS27, RNA in situ) PMID:15618518; (TS21, RNA in situ) PMID:15618518
- Tcf7: (TS27, RNA in situ) PMID:15618518
- Tcf7l1: (TS27, RNA in situ) PMID:15618518; (TS22, RNA in situ) PMID:14681479
- Tecpr1: (TS22, RNA in situ) PMID:17953485
- Tecr: (TS22, RNA in situ) PMID:14681479
- Tenm1: (TS22, RNA in situ) PMID:14681479
- Tenm2: (TS22, RNA in situ) PMID:17953485; (TS22, RNA in situ) PMID:14681479
- Tenm3 (teneurin transmembrane protein 3): (TS22, RNA in situ) PMID:14681479
- Tesk2: (TS22, RNA in situ) PMID:14681479
- Tfap2a: (TS21, RNA in situ) PMID:15618518; (TS19, RNA in situ) PMID:8808408
- Tfap2b: (TS21, RNA in situ) PMID:15618518
- Tfap2d: (TS21, RNA in situ) PMID:15618518
- Tfap4: (TS21, RNA in situ) PMID:15618518
- Tfdp1: (TS27, RNA in situ) PMID:15618518
- Tfeb: (TS21, RNA in situ) PMID:15618518; (TS27, RNA in situ) PMID:15618518
- Tgfb1: (TS20, RNA in situ) PMID:2015789
- Tgfbr1: (TS22, RNA in situ) PMID:14681479
- Tgm3: (TS22, RNA in situ) PMID:14681479
- Th: (TS22, RNA in situ) PMID:14681479
- Thra: (TS21, RNA in situ) PMID:15618518; (TS27, RNA in situ) PMID:15618518; 1 more
- Tk1: (TS22, RNA in situ) PMID:14681479
- Tkt: (TS22, RNA in situ) PMID:14681479
- Tle1: (TS22, RNA in situ) PMID:14681479
- Tle3: (TS24, RNA in situ) PMID:8892234; (TS22, RNA in situ) PMID:14681479
- Tle4: (TS22, RNA in situ) PMID:8892234; (TS24, RNA in situ) PMID:8892234
- Tle5: (TS22, RNA in situ) PMID:14681479
- Tlx1: (TS19, RNA in situ) PMID:7908720; (TS21, RNA in situ) PMID:15618518; 2 more
- Tlx2: (TS19, RNA in situ) PMID:9738002; (TS22, RNA in situ) PMID:14681479; 1 more
- Tlx3: (TS21, RNA in situ) PMID:15618518; (TS27, RNA in situ) PMID:15618518
- Tm7sf2: (TS22, RNA in situ) PMID:14681479
- Tmcc1: (TS22, RNA in situ) PMID:15953540
- Tmeff1: (TS22, RNA in situ) PMID:14681479
- Tmem131l: (TS22, RNA in situ) PMID:17953485; (TS22, RNA in situ) PMID:14681479
- Tmem132e: (TS17, RNA in situ) PMID:35690356
- Tmem176b: (TS22, RNA in situ) PMID:14681479
- Tmem50b (transmembrane protein 50B): (TS22, RNA in situ) PMID:14681479; (TS22, RNA in situ) PMID:12466854
- Tmod3 (tropomodulin 3): (TS22, RNA in situ) PMID:14681479
- Tmprss15: (TS22, RNA in situ) PMID:12466854
- Tmprss3: (TS22, RNA in situ) PMID:12466854
- Tmsb10: (TS20, RNA in situ) PMID:8925915; (TS17, RNA in situ) PMID:8925915; 1 more
- Tmsb4x: (TS16, RNA in situ) PMID:35320729
- Tnni3: (TS22, RNA in situ) PMID:14681479
- Tnrc6a: (TS22, RNA in situ) PMID:14681479
- Tomm6 (translocase of outer mitochondrial membrane 6): (TS21, RNA in situ) PMID:15618518
- Tomm70a: (TS22, RNA in situ) PMID:14681479
- Top2a: (TS22, RNA in situ) PMID:14681479
- Tox: (TS21, RNA in situ) PMID:15618518
- Tpi1: (TS22, RNA in situ) PMID:17626619; (TS22, RNA in situ) PMID:14681479
- Traf4: (TS22, RNA in situ) PMID:14681479
- Trappc10: (TS22, RNA in situ) PMID:12466854; (TS22, RNA in situ) PMID:14681479
- Trib2: (TS22, RNA in situ) PMID:14681479
- Trim13: (TS27, RNA in situ) PMID:15618518
- Trim2: (TS21, RNA in situ) PMID:15618518; (TS27, RNA in situ) PMID:15618518
- Trim25: (TS22, RNA in situ) PMID:14681479
- Trim28: (TS27, RNA in situ) PMID:15618518
- Trim35: (TS21, RNA in situ) PMID:15618518
- Trim62: (TS21, RNA in situ) PMID:15618518
- Trim9: (TS22, RNA in situ) PMID:14681479; (TS22, RNA in situ) PMID:17953485
- Trit1: (TS22, RNA in situ) PMID:14681479
- Trp53bp2: (TS22, RNA in situ) PMID:14681479
- Trpm2: (TS22, RNA in situ) PMID:12466854; (TS22, RNA in situ) PMID:14681479
- Tsc22d1: (TS22, RNA in situ) PMID:14681479
- Tsc22d3: (TS27, RNA in situ) PMID:15618518; (TS21, RNA in situ) PMID:15618518
- Tst: (TS22, RNA in situ) PMID:14681479
- Ttc3: (TS22, RNA in situ) PMID:12466854; (TS22, RNA in situ) PMID:14681479
- Ttl: (TS22, RNA in situ) PMID:14681479
- Ttyh1: (TS22, RNA in situ) PMID:14681479; (TS22, RNA in situ) PMID:17953485
- Tub: (TS24, RNA in situ) PMID:9700199
- Tubb3: (TS21, immunohistochemistry) PMID:24214099; (TS17, immunohistochemistry) PMID:9362461; 3 more
- Tubb4a (tubulin, beta 4A class IVA): (TS22, RNA in situ) PMID:14681479
- Tusc3: (TS22, RNA in situ) PMID:14681479
- Twf1 (twinfilin actin binding protein 1): (TS22, RNA in situ) PMID:14681479
- Twist1: (TS21, RNA in situ) PMID:15618518
- Txnip (thioredoxin interacting protein): (TS22, RNA in situ) PMID:14681479
- Txnrd1: (TS22, RNA in situ) PMID:14681479
- U2af1: (TS22, RNA in situ) PMID:12466854
- Ubash3a: (TS22, RNA in situ) PMID:12466854
- Ube2g2: (TS22, RNA in situ) PMID:14681479; (TS22, RNA in situ) PMID:12466854
- Ube2k: (TS22, RNA in situ) PMID:14681479
- Ube3b: (TS22, RNA in situ) PMID:14681479
- Ube3c: (TS22, RNA in situ) PMID:14681479
- Ube4b: (TS22, RNA in situ) PMID:14681479
- Ubr4: (TS22, RNA in situ) PMID:14681479
- Uchl1: (TS23, immunohistochemistry) PMID:7600671; (TS20, RNA in situ) PMID:7600671; 4 more
- Uck1: (TS22, RNA in situ) PMID:14681479
- Ugt1a6a: (TS22, RNA in situ) PMID:14681479
- Ugt1a6b: (TS22, RNA in situ) PMID:14681479
- Ugt2b34: (TS22, RNA in situ) PMID:14681479
- Ulk2 (unc-51 like kinase 2): (TS22, RNA in situ) PMID:14681479
- Uqcr10: (TS22, RNA in situ) PMID:14681479
- Uqcr11: (TS22, RNA in situ) PMID:14681479
- Uqcrb: (TS22, RNA in situ) PMID:14681479
- Uqcrc1: (TS22, RNA in situ) PMID:14681479
- Uqcrq: (TS22, RNA in situ) PMID:14681479
- Urb1 (URB1 ribosome biogenesis 1 homolog (S. cerevisiae)): (TS22, RNA in situ) PMID:12466854
- Urod: (TS22, RNA in situ) PMID:14681479
- Uros: (TS22, RNA in situ) PMID:14681479
- Usf1: (TS27, RNA in situ) PMID:15618518; (TS21, RNA in situ) PMID:15618518
- Usf2: (TS21, RNA in situ) PMID:15618518
- Usp16: (TS22, RNA in situ) PMID:14681479
- Vamp2: (TS22, RNA in situ) PMID:14681479
- Vangl1: (TS20, RNA in situ) PMID:16487141
- Vangl2 (VANGL planar cell polarity 2): (TS24, immunohistochemistry) PMID:16962386
- Vax1: (TS27, RNA in situ) PMID:15618518
- Vdac2: (TS22, RNA in situ) PMID:14681479
- Vim: (TS22, RNA in situ) PMID:14681479; (TS17, immunohistochemistry) PMID:11514563
- Vip: (TS22, RNA in situ) PMID:14681479
- Vldlr: (TS22, RNA in situ) PMID:14681479
- Vps18 (VPS18 CORVET/HOPS core subunit): (TS22, RNA in situ) PMID:14681479
- Vps26a: (TS23, RNA in situ) PMID:1638986
- Vps26b: (TS21, RNA in situ) PMID:15618518; (TS27, RNA in situ) PMID:15618518
- Vps26c: (TS22, RNA in situ) PMID:12466854; (TS22, RNA in situ) PMID:14681479
- Vps72: (TS27, RNA in situ) PMID:15618518
- Wapl: (TS22, RNA in situ) PMID:14681479
- Wars1: (TS22, RNA in situ) PMID:14681479
- Wdr11: (TS23, RNA in situ) PMID:21267068
- Wnk1: (TS22, RNA in situ) PMID:14681479
- Wnt11: (TS19, RNA in situ) PMID:18364260
- Wnt6: (TS22, RNA in situ) PMID:14681479
- Wnt8a: (TS22, RNA in situ) PMID:14681479
- Wnt9b: (TS22, RNA in situ) PMID:14681479
- Xpo1: (TS22, RNA in situ) PMID:14681479
- Xylt2: (TS22, RNA in situ) PMID:14681479
- Yars1: (TS22, RNA in situ) PMID:14681479
- Ywhae: (TS22, RNA in situ) PMID:14681479
- Ywhag: (TS22, RNA in situ) PMID:14681479
- Ywhah: (TS19, RNA in situ) PMID:9738002; (TS22, RNA in situ) PMID:14681479; 1 more
- Zbtb16: (TS22, RNA in situ) PMID:14681479
- Zbtb20: (TS21, RNA in situ) PMID:15618518; (TS22, RNA in situ) PMID:14681479; 1 more
- Zbtb6: (TS27, RNA in situ) PMID:15618518; (TS21, RNA in situ) PMID:15618518
- Zbtb7a: (TS21, RNA in situ) PMID:15618518; (TS27, RNA in situ) PMID:15618518
- Zcchc14: (TS21, RNA in situ) PMID:15618518
- Zdhhc2: (TS23, RNA in situ) PMID:21267068
- Zeb1: (TS20, immunohistochemistry) PMID:14643678
- Zeb2: (TS21, RNA in situ) PMID:15006694; (TS22, RNA in situ) PMID:14681479
- Zfand5: (TS22, RNA in situ) PMID:14681479
- Zfhx3: (TS27, RNA in situ) PMID:15618518; (TS21, RNA in situ) PMID:15618518
- Zfhx4 (zinc finger homeodomain 4): (TS21, RNA in situ) PMID:15618518
- Zfp276: (TS27, RNA in situ) PMID:15618518; (TS21, RNA in situ) PMID:15618518
- Zfp326: (TS21, RNA in situ) PMID:15618518
- Zfp358: (TS21, RNA in situ) PMID:15618518; (TS22, RNA in situ) PMID:14681479
- Zfp39: (TS21, RNA in situ) PMID:15618518
- Zfp423: (TS22, RNA in situ) PMID:14681479; (TS22, RNA in situ) PMID:17953485
- Zfp516: (TS22, RNA in situ) PMID:14681479
- Zfp521: (TS27, RNA in situ) PMID:15618518
- Zfp524: (TS21, RNA in situ) PMID:15618518
- Zfp536: (TS21, RNA in situ) PMID:15618518; (TS27, RNA in situ) PMID:15618518
- Zfp57: (TS21, RNA in situ) PMID:15618518
- Zfp62: (TS27, RNA in situ) PMID:15618518; (TS21, RNA in situ) PMID:15618518
- Zfp638: (TS21, RNA in situ) PMID:15618518
- Zfp655: (TS22, RNA in situ) PMID:14681479
- Zfp773: (TS27, RNA in situ) PMID:15618518; (TS21, RNA in situ) PMID:15618518
- Zfp788: (TS22, RNA in situ) PMID:14681479
- Zfp821: (TS21, RNA in situ) PMID:15618518
- Zfp862-ps: (TS27, RNA in situ) PMID:15618518
- Zfp91: (TS21, RNA in situ) PMID:15618518
- Zhx3 (zinc fingers and homeoboxes 3): (TS22, RNA in situ) PMID:14681479
- Zik1: (TS21, RNA in situ) PMID:15618518
- Zkscan5: (TS21, RNA in situ) PMID:15618518
- Zmat2: (TS21, RNA in situ) PMID:15618518
- Zmiz2: (TS21, RNA in situ) PMID:15618518
- Zscan21: (TS21, RNA in situ) PMID:15618518
- Zyx: (TS27, RNA in situ) PMID:15618518

Structure: cranial ganglion
Identifier: EMAPA:16659
Parent terms: is a central nervous system ganglion
Child terms with annotated genes: facio-acoustic ganglion complex (31); glossopharyngeal ganglion (1586); glossopharyngeal-vagus ganglion complex (3); trigeminal ganglion (2415); vagus ganglion (1191); acoustic ganglion (153); facial ganglion (1350); vestibulo-cochlear ganglion complex (14); vestibulo-cochlear ganglion (1240)
